Set: membrane region
Species: Homo sapiens
Database: Harmonizome dataset COMPARTMENTS Text-mining Protein Localization Evidence Scores
Description: A membrane that is a part of a larger membrane. Examples include the apical region of the plasma membrane of an epithelial cell and the various regions of the endoplasmic reticulum membrane. (Gene Ontology, GO_0098589)
Set type: cellular component
Association: protein-cellular component associations from automated text-mining of biomedical literature
Measurement: association by text-mining

Genes (1601):
DNAH8, INS, CAV1, CALM3, CALM2, CALM1, INSR, SEC61A1, FTL, FTH1, SRC, ATP11A, ALPP, ALPG, ALPL, FLOT2, CAV3, AQP1, CFTR, CASQ1, CASQ2, DECR1, IRS1, SEC62, ALB,
GRB2, CAV2, TRDN, CANX, PRNP, CALR, UBE2G1, AKT1, GAB2, TF, UBE2G2, SEC63, ASPH, AMFR, HSPA4, PLN, AQP2, DERL1, EGFR, SRPRA, RPN1, ADCY2, MGAM, AQP5, HLA-B,
CAVIN1, RYR1, SDF4, GET3, STX3, A1BG, NOS3, STX4, ANPEP, FRS2, RPN2, SYVN1, NT5E, SRP54, ERLIN2, FLOT1, HM13, NSF, GUCY2C, PTPN11, NPR1, TJP1, TFRC, BCAP31, RHO,
DDOST, SAMM50, ANXA2, KRAS, TIMM23, GAB3, TRAM1, AQP7, GSTA3, GSTA2, GSTA4, GSTA1, MTTP, IRS2, CYB5A, AQP3, PYGB, PYGL, PYGM, CACNA1S, ABCB1, CD44, EZR, HSP90AA1, SPCS3,
ITPR3, SNAP23, DPAGT1, SHC3, STIM1, FN1, SEC13, TAPBP, ITPR1, ACP3, ERN1, DAD1, CD4, IRS4, DNAJB12, FYN, UPK3A, ATP2B1, HMGCR, SUN1, DPP4, SLC35A2, PROM1, DNAJB14, AQP4,
LYN, B3GAT2, LBR, APOB, SCARB1, UGT1A7, INSIG1, UGT1A10, UGT1A4, UGT1A8, UGT1A5, SRPX, SCAP, HSPA8, UGT1A9, UGT1A3, TLR4, TIMM44, CRK, STX2, PAG1, OCLN, VCP, INSIG2, CD79A,
KCNMA1, KCNA5, SLC25A17, ORAI1, CAVIN2, SEC11A, SYNE1, CDC42, CKAP4, B2M, ARF6, KRTCAP2, P4HB, MARCHF6, AVP, GP2, SEL1L, G6PC1, LCK, SI, ATP2A1, HSD3B1, SSR2, TSPAN16, FAF2,
ATF6, STT3A, MAL, LHFPL5, SYNE3, SMPD1, NPLOC4, TIMM17A, STX17, LDLR, MBTPS1, RHOQ, EPS15, AQP8, TIMM22, CBL, PEX14, CYP21A2, DOLK, CSK, LAP3, HSPA5, PSEN1, IRAG2, ATP2A2,
DNM2, CTSA, DAG1, UPK1B, UGT1A1, SERP1, PKD2, DHRS7C, PLVAP, H6PD, FGF20, ALG14, CHRDL1, SRP9P1, SRP9, REEP5, EPHX1, HRAS, PAM16, STOM, PIGT, KNG1, TRAM2, ALDH3A2, SPRY4,
VKORC1, SHC1, CD36, GPAA1, DERL3, PLCG1, DNAJC19, SPCS1, LAMP1, POR, RAC1, CDH1, RAB8A, PIGR, XBP1, PROM2, BST1, PLA2G1B, EXOC6, EIF2AK3, CYP2B6, ERVW-1, RAF1, SREBF2, KDSR,
RCN2, RAC3, ABCA1, DOK2, UGT2B28, PLD2, ADCY6, EEA1, GUCY2D, DPM1, SCARB2, RCVRN, AVPR2, SELENOK, EDEM1, STX18, UGT2B7, PLAA, RCN3, GNL1, SHC2, ABCC1, GAB1, ERBB2, LAT,
ALG1, BSCL2, ATL1, MYOF, MSN, DPM3, CASP8, RNF139, SIL1, TMBIM6, RHCG, HSD11B1, SLCO4A1, FOLR1, ARV1, IGF1, STXBP3, CAVIN3, CD81, RPL23, RHBG, CD55, SLCO1C1, DYSF, SLC33A1,
TRPC1, EMD, SEC24B, SRP14, GET1, CD9, EHD2, ERP27, USH2A, SCP2, SVIP, ICMT, ATP2B4, NRM, ACOT7, AQP6, PRKRA, OPCML, SHD, UGT1A6, CREB3L3, CA4, TUSC3, RTN1, DMD,
ZHX2, SMPD3, HSP90B1, GOLPH3, SLC4A1, VEGFA, LEMD3, VAMP8, LRP2, RDX, VCL, EFS, DOK5, PLEK, SRI, KPNA4, TBCE, CALU, ERO1A, IGF1R, RTN4, PLA2G4D, UBE2H, RNF5, BRI3BP,
NHERF1, SPINT1, DNAJB9, HLA-A, HERPUD1, PTH, EXOC5, ATP12A, TG, MET, ERP29, ALG13, PIGL, THY1, UGCG, LTC4S, RYR3, DST, GNL2, ATP13A1, AQP10, TNFRSF1A, JPH2, TRPV6, APOE,
ESR1, CREB3L4, ATP4A, ERLEC1, CABP5, PACSIN2, CD59, OSBP, DHCR24, P2RX2, KDR, YME1L1, DOK1, NTM, HGFAC, SMPD2, PRSS8, TAP2, RAB11A, LHPP, GJA1, KTN1, REEP1, DOK4, CAVIN4,
CA2, CD40, ASB14, ISYNA1, BAX, GNAQ, F3, SCD, APOA1, RNF170, ARRB1, PTPN3, JAKMIP3, ADTRP, CDKN2A, CCDC34, DNAJB1, ABCC2, LAT2, SEC16A, SLN, MST1R, PAK1, ALOX5, CCDC33,
IFI30, FRYL, ICAM1, KDELR1, ADCY8, HLA-C, REEP2, SLC4A5, EDEM2, HACD2, SELENOS, CERT1, GUCA1B, FSD1, ESX1, GPC1, STX6, FDFT1, CLDN5, CD48, ATP8A2, GAST, POFUT3, ABHD12B, ROM1,
ST14, STX1A, PDIA3, ALG5, MMP14, ZNRF4, HLA-E, PARD6A, YOD1, MAN2A2, OS9, TMEM109, POFUT4, CCK, CNR1, KCNK1, COX5A, SLC27A5, SPTLC2, AUP1, SLC2A1, ANXA6, ARRB2, SRP68, SPC25,
GYPE, LARS1, CYP2W1, TRPV5, VDR, HSPD1, MOGS, SCYL2, BLNK, ZMYM5, BBS9, NGLY1, PTPN1, RGS9, RGS9BP, PRKN, YIPF5, COL7A1, CCL2, ATP2B2, AANAT, ERMARD, UPK1A, RNF180, REEP6,
TFPI, LPIN1, GGA2, SOAT1, MAPK3, TRAC, LMNA, ADRB2, PTHLH, RHCE, MIP, PEX3, BCR, GGCX, STAT3, KIF16B, PIGH, S100A1, BBS5, SLC35G1, SLCO1A2, PDC, RASGRF1, MPDU1, PROCR,
CLDN7, WASHC2C, HCN4, TRPC3, ANKRD13C, IARS1, ACBD6, DNM1, SYK, CD34, DDIT3, PLD1, PTGIS, BCAP29, TGFBR1, SLC26A4, STT3B, UBXN8, RYR2, PLAU, CDH13, P2RX4, CBLIF, CYP17A1, IFT20,
ZMPSTE24, TGFB1, NPC1, CD3D, B3GALNT1, ZDHHC19, ADAM17, SIGMAR1, GAPT, ASTE1, EDN1, LRRFIP2, CEP290, OSTC, TEX2, SLC38A1, UBL4A, UFSP2, ACSL3, PSMG1, PKN1, TRPC6, GCNT4, BBS12, LPIN3,
POLR3GL, LAMP2, NEU3, KIF5B, SETD7, TSPAN17, TMUB1, ARL2, HCK, HMGA1, FGF2, AGTR1, PGAP6, SLC51A, IFT52, TMT1A, MAPK14, CDCP1, PLIN2, DNAJC10, ABCC3, PPID, GLTP, VAMP2, PIGN,
BASP1, PRPH2, ACE, SLC4A4, SLC2A2, NGFR, PLLP, SLC1A5, FCGRT, DHCR7, UNC93B1, ATF6B, GRINA, P2RX1, GCNT1, ILDR2, NUP107, VAV1, B9D1, SCNN1A, DUOXA2, GNB5, UNC119B, ARL13B, SLC37A4,
PEX16, TRAPPC3, MMP2, RHD, WHAMM, PPIG, ARL6, PIGC, REEP4, PACS2, PIGW, RARA, PTS, SUCLG2, SMO, BBS7, TCTN1, PDE3B, PHTF1, SERPINA1, TSPAN14, ENPP3, KCNT1, CD109, INMT,
BDKRB2, AP1M1, GCNT2, NGF, MCHR1, FOLR2, TBC1D32, SLCO2A1, SSR4, COTL1, CDK20, STXBP2, MACO1, SERINC1, CLGN, TMEM231, CXCL8, FAAH, SLC22A6, VIPR2, VCY, VCY1B, TMPRSS5, SGSM3, TMX4,
SPPL2A, UNC119, ACTN1, LPO, SYT2, EDNRA, PSMC6, CC2D2A, NEDD9, SLC22A8, TBC1D4, ERF, CLDN6, TBXAS1, AP3B2, LMAN1, MUSK, BACE1, TRPC4, ANXA7, HBEGF, ST3GAL5, DNAJC12, RILPL1, SSTR3,
IER3IP1, UBR1, KCNG1, SERINC2, CYP11B2, HTT, CLP1, TAF1B, AGPAT2, TP53, STIM2, PHB1, TOMM40, FASLG, CD247, TCTN2, SLC13A3, CNTN1, S100B, SMAD2, LCP2, KSR1, TNFSF10, COA8, LTB4R,
RAB7A, FEM1B, PITPNM1, PDZD8, ARL6IP1, PPIA, YES1, ITSN1, ATP6V0A1, PROS1, ZNF675, NUP93, HSF4, SLC8A1, PLPP3, SAR1B, TSPAN10, USE1, CA12, ARHGAP26, BCL10, IL1B, YIF1A, TRPV4, PIGK,
CALCA, SEC16B, BST2, ABCC4, ASPNAT, VCAM1, ROCK1P1, ENTPD1, RAB17, RFTN1, PURB, ANO2, STRN, TNFRSF10A, SEC24C, TSPAN15, PLIN1, MMP9, SLC10A1, CXCL12, CCND1, VPS39, BBS1, ARL3, AURKA,
GRXCR1, TMC6, S100A5, UMOD, ADGRE3, ORM2, RCE1, KLK1, ACAT1, MERTK, NPEPPS, SCFD1, SNX10, PIGA, MGAT4C, BEST1, RAP2B, BBS10, FADD, WNK1, ACTN4, TLR2, DHFR, TRAPPC8, PITPNM2,
SLC9A3, STAC3, FCGR2A, PPM1L, CD300LG, SLC4A10, ROCK1, GRK1, TAPBPL, PLCG2, ENGASE, BET1, CYP2E1, UPK2, RASA1, AP1M2, PALM, DAB2, RAB1A, PTPA, ABCA4, STING1, MCHR2, RILPL2, GOLGB1,
ITPKC, RAB18, ESR2, USP10, STS, ZDHHC21, FOLH1, DGAT1, TNF, CCR5, HTR6, ZNF787, MAN1A1, SERINC5, CNNM2, PTPRCAP, DYNC2I2, AQP11, ANO7, CERS4, ZFYVE1, TMEM53, BEST2, ATP1B1, HTR7,
SEC23B, AQP12A, STK38L, COASY, PLCB1, DCHS1, EDNRB, PLCD1, PKD1, RHAG, CHERP, SEPTIN2, RAB3D, RAB32, TMEM216, TXNDC12, TPP2, UGT3A2, HMOX1, CELSR3, FKBP1A, UGT3A1, PALS1, UGT2A3, CCR2,
AMPH, CYS1, BBS4, MALT1, SP6, ANXA13, RP2, GCA, AGPAT1, MELTF, LIME1, NPHS2, TROAP, PTPRD, UPF3B, PUS3, KRT13, TRAF6, EDEM3, ALG3, SGTA, CDH5, DUOX2, TPO, PNPT1,
DNAJC14, CNTFR, BAG6, NPR2, PTPN12, MTOR, THBD, HDAC6, DPM2, EVC2, VAMP3, CD38, CTSB, NACA, PLA2G4C, UGT2A1, HEPACAM, CYP2D6, JUN, CASP4, ABCB4, CEP131, PIGS, ALOX5AP, PDGFRB,
PLSCR1, RGR, MFGE8, NFE2L3, DUOX1, CARD17P, TM7SF2, PXN, TUBA1A, ARSH, FPGT, HYDIN, PTRH2, DUOXA1, CD63, LAMTOR4, ZNF23, BRSK2, SDF2, RAB27A, GET4, GJB2, YBX2, EFNA5, DNAH9,
TPR, ADGRA2, NCK1, CD40LG, SLC25A16, ITGAM, IGF2R, TRAPPC2, ADGRA3, FLAD1, MYO5B, ANK1, ESYT2, FCGR2B, HSD11B2, TBC1D20, ARSA, ABCG1, MYD88, BOK, ENTPD2, PRKAR1A, IFT140, SGK1, CALN1,
ANK2, CARD11, ST8SIA2, MUC1, SNAP29, CLEC2B, CDH10, CASP3, PGAP3, IFT46, RIT2, PGAP2, SDC2, SLC12A1, GPR55, PI4K2A, APP, FBXO44, LY96, SLC12A3, AGTR2, HMBS, CD19, SSX2IP, TRAF3,
NPHP3, BBS2, ARF4, CLCNKB, EVC, CD226, SYTL4, CEACAM1, SHH, BSG, LPA, KRT20, JAK2, RAB11FIP5, MMP17, NUP153, TMEM67, PSPN, JPH1, RAB11FIP3, ADAM10, PITPNB, TTC8, KLHL3, NKD2,
TNFRSF10B, PITPNA, GDNF, PTPRO, DIO1, SELPLG, RAB27B, PARD3, RGS17, PLA2G5, NUP35, FASN, GLE1, ANXA11, SNED1, SGMS2, CLIP3, CD69, PLA2G4A, KIF3A, CEP164, SLC26A1, IRAK4, RPGRIP1, MAN2A1,
MINDY3, SLC22A20P, DNAJC3, CD82, MYADM, SORBS1, ATP6V1E1, INSRR, TRIP11, PDE4A, TOR1A, MUC20, DCT, MKS1, IFT172, MYO5C, TALDO1, RET, LGALS3, CLCNKA, TYRO3, LGALS1, AQP9, PPP1R1A, CD164,
DBNL, GSS, CPLX3, RTN4RL1, TRO, OPRM1, SIGLEC10, PDE1A, NHERF2, SLC46A1, EFNA2, CA7, CYTH2, TMEM134, DOK3, ABCC6, ANXA5, ASAP3, EFHD2, ABCC10, DNAJB6, HYI, SLC25A18, SHC4, CD320,
MDGA1, TBX22, HBD, CSH1, JAG2, RTN4RL2, VTA1, LGALS4, PDZK1, NUP155, MX1, EPHA2, SGMS1, IL2RA, CLDN1, RERE, ANXA10, SLC2A5, MARCKS, NEDD4L, IL2, ASAP1, RTN4R, USP1, LAMTOR5,
ZNF77, RPS6KB2, CSH2, CLMN, TACSTD2, EPS15L1, ATP2B3, SCNN1B, SLC6A7, CDC42BPB, PRSS27, NKD1, AHCTF1, MME, NFAT5, AREG, GFER, TNPO3, TRADD, PRF1, LGALS9, BTLA, WNK4, COX18, SLCO1B1,
FHOD1, EIF4A3, SLC22A10, PLA2G2A, SULT2B1, NPHS1, PRSS22, NRAS, CEACAM6, PGRMC1, FLNA, INVS, TSG101, LAX1, RAPGEF1, PTPRA, CRYAB, CLN3, SLC24A1, SSTR5, CD24, P2RY6, OXTR, KCNK5, NPC1L1,
CD2AP, SNRNP40, BDNF, IL6, COL14A1, INSM1, SLC39A1, SLC51B, ARTN, CD22, PTEN, ATP1A3, TEX101, RGS20, LRPPRC, CTLA4, APC, MGST1, GLI1, PAPSS1, MMP25, CD151, SCNN1G, HMOX2, SPHK1,
SAR1A, PDPN, BTK, ARF3, GP6, OCIAD2, CACNA1B, RAB1B, AKAP1, PRIMA1, ANK3, FERMT2, FGF1, CAMK2A, RAB3B, BCAM, CXCR4, SNX18, ADGRG1, GRIK4, NCSTN, SNTG1, STAM, PATJ, LYPD6,
CHCHD4, CD86, SLC14A2, SPTBN4, FAT4, CASK, FXYD2, KLHL21, QDPR, DYNC2H1, TGFBR2, SLC38A2, S100A10, PVR, ITK, OSGEP, DLG1, NUP133, KCNE3, TRPV1, RAP1GAP, ITGA6, TRA2B, MAPKAPK5, HIF3A,
NRG2, ASPSCR1, TSPAN33, SLC22A9, SCUBE2, ABCG2, TBC1D10A, NRG3, TMEM38A, STX7, NOTCH1, RABEP1, GLIPR1L1, CDH17, SNCB, HYAL2, DMAC2L, VPS72, MKNK1, GGT1, NFASC, RAC2, PEX11B, CD79B, SLC16A8,
CSN1S1, TAT, PPL, CLIC5, GNRHR, CEACAM4, HBB, SLC1A2, ARHGEF25, RAB20, CD1D, GNLY, S1PR1, SNCG, CHRNA4, RBP5, PPP3R2, STRA6, ATP6V1A, MUC13, SLC27A1, ARHGAP35, BEND3, AVIL, ARHGAP32,
GLP2R, GCG, SLC6A14, FAH, CNTNAP1, GSTM1, KCNJ1, ASPM, ZNF384, VTI1B, JAK1, CAND1, IFNGR2, GGA1, ATP6V1B2, B4GALNT1, CA3, SNPH, TSPAN8, DMBT1, KLRC3, STAT1, TFR2, SLC4A11, TRPC5,
C3, MIPEP, FOXI1, XPNPEP1, PI3, NUP214, NAPEPLD, VNN2, CDO1, FGFR2, WAS, COL17A1, SRRM2, SDC4, SFXN1, NGB, CD47, PRKCSH, SLC4A8, IFT122, KCNH2, SRSF9, NEO1, UPF1, CD3E,
ITGAL, TSHR, SCN2A, SELE, P2RX7, RPGR, FGR, TSPO, TOMM5, PEX12, LIN7C, CDK4, NOX4, JAK3, KDELR2, PRL, PIK3CB, CHIA, MAL2, FRS3, CD276, CHRM2, ABCG5, NECTIN1, CLEC3B,
SLC26A7, LCT, VIL1, CNTN2, DBN1, CCL21, COLEC12, SMPDL3B, LZTS1, KCNN3, NPPA, OMG, PEX10, IKBKB, KCNJ8, PTAFR, SESTD1, CDK5, F10, SERPINA2, SDC1, SLC3A1, SLC26A9, MACF1, TUBA4A,
ACTG1, CYP4V2, SSPN, CTSE, SRPRB, STX8, IFT88, STATH, RIPK1, RNGTT, APMAP, SYTL2, IL6R, GPLD1, HAMP, ITGB1, COL12A1, PDLIM7, ITSN2, MFF, THRSP, SLC39A2, NFAM1, SLC10A2, TNFRSF10C,
C19orf48P, STX11, GLUL, CTNND1, CD46, FAT1, HLA-G, ALPK1, SPTBN1, M6PR, ELOVL1, LUZP6, KLRK1, NTN1, LYPLA1, CADM3, OSTM1, IRAK1, RALA, SPAM1, RRM2, ARID3C, EEF2, CRHR1, EFNB1,
SLC28A1, ABCG4, P2RY2, GRIN2A, PEX13, AMIGO2, PHF12, SP3, CD209, GPM6B, CES4A, SVIL, LGALS7B, SLC4A2, WIPF2, EMP2, CD80, CCT4, LAG3, PTCH1, ST8SIA1, SERPINB8, CNOT2, TXK, ICAM2,
TRAF1, KRT7, APH1A, GNGT1, DMRTA1, PSEN2, AGER, PANX3, TNNT1, CABP1, EVPL, MAPT, ARHGEF7, TRIM25, LRP6, SLC16A4, NOX1, PIK3R6, BMP2, LIFR, KCNQ1, TSPAN1, EPHB1, BYSL, ACTB,
TLR1, AR, SELP, HAND1, TRIP10, MAP4K2, CLCA2, HSPB1, OBSCN, RAPGEF4, SORT1, CIB1, TNFSF13B, KLK7, SKAP1, SLC9A1, CD58, NPM1, CAPZB, CDH2, MPP3, SPA17, KIFC3, YJU2B, SNAP91,
YKT6, CDC16, CD2, KCNK6, FLT1, ABCA5, HRC, RPH3A, RRAGC, CLN8, AACS, FXYD3, PLG, SCRIB, UBE2F, CUBN, VWF, GPRIN1, SLC9A7, PANX1, ATP6V1B1, TFPI2, JUP, CD52, UGGT1,
PAK2, PKD1P6, KCNE1, ESAM, SGCG, CFLAR, DPH3, WARS1, GAP43, CALCR, SLC16A3, GUSB, MVP, C5AR2, SCN4A, GLI2, KLRC1, PIN1, SLC20A2, NUCLEOLIN, CCR3, RND1, TGFA, STARD5, KCNC4,
RBP3, TNFRSF4, UBE2S, UBXN6, F2R, SLC23A1, IZUMO1, ADAM19, GSN, FUT1, PHB2, EIF2S1, PTGS2, BDKRB1, KIF1A, OLR1, NACA3P, SEBOX, CEACAM8, DGKE, MALL, ITGB3, TNFRSF14, THBS1, CLN6,
SNRPA1
